Set: positive regulation of chromosome organization (GO:2001252)
Species: Caenorhabditis elegans
Database: WormEnrichr library Coexpression Predicted GO Biological Process 2018
Set type: genes predicted for the term from their co-expression with genes already linked to it

Genes (82):
top-2, hel-1, lex-1, isw-1, cyk-4, npp-10, zyg-9, dna-2, zen-4, hcp-4, sftb-1, scc-1, ung-1, capg-1, ubr-5, T19H12.2, mcm-7, emb-5, pig-1, trr-1, lem-4, mcd-1, thoc-2, npp-3, hcp-6,
swsn-2.2, plk-1, brc-1, kle-2, pbrm-1, npp-6, dog-1, mes-4, tba-2, pola-1, dcr-1, scc-3, chk-1, lin-54, lin-65, rha-1, fcd-2, lin-35, tam-1, mcm-4, hcp-1, efl-1, aspm-1, smc-4, sdc-1,
icp-1, let-418, him-1, tim-1, mcm-10, npp-21, tipn-1, apc-17, ani-1, ctf-4, dsh-2, hsr-9, bub-3, rfc-3, apc-1, ced-9, sas-6, pole-1, sep-1, mel-28, skp-1, mat-3, set-2, cdl-1, phf-10,
hcp-2, spd-1, dscc-1, lin-53, smgl-2, npp-8, bmk-1
